Organism: Mus musculus
Source: MSigDB 2026.2.Mm, Mammalian Phenotype Ontology

Members (75):
- 4930524B15Rik (RIKEN cDNA 4930524B15 gene)
- Abcb4 (ATP-binding cassette, sub-family B member 4)
- Abcc2 (ATP-binding cassette, sub-family C member 2)
- Abcd3 (ATP-binding cassette, sub-family D member 3)
- Acadl (acyl-Coenzyme A dehydrogenase, long-chain)
- Afdn (afadin, adherens junction formation factor)
- Aim2 (absent in melanoma 2)
- Amacr (alpha-methylacyl-CoA racemase)
- Apoc1 (apolipoprotein C-I)
- Arl3 (ADP-ribosylation factor-like 3)
- Asic3 (acid-sensing ion channel 3)
- Bicc1 (BicC family RNA binding protein 1)
- Blvra (biliverdin reductase A)
- Brd2 (bromodomain containing 2)
- Cand1 (cullin associated and neddylation disassociated 1)
- Cckar (cholecystokinin A receptor)
- Cftr (CF transmembrane conductance regulator)
- Chuk (conserved helix-loop-helix ubiquitous kinase)
- Coro1c (coronin, actin binding protein 1C)
- Cyp27a1 (cytochrome P450, family 27, subfamily a, polypeptide 1)
- Cyp7a1 (cytochrome P450, family 7, subfamily a, polypeptide 1)
- Ehbp1l1 (EH domain binding protein 1-like 1)
- Evc2 (EvC ciliary complex subunit 2)
- Foxf1 (forkhead box F1)
- Frem1 (Fras1 related extracellular matrix protein 1)
- Gm10851 (predicted gene 10851)
- Gpbar1 (G protein-coupled bile acid receptor 1)
- Gucy1b1 (guanylate cyclase 1, soluble, beta 1)
- Hes1 (hes family bHLH transcription factor 1)
- Hlx (H2.0-like homeobox)
- Itch (itchy, E3 ubiquitin protein ligase)
- Jchain (immunoglobulin joining chain)
- Klb (klotho beta)
- Lrrc17 (leucine rich repeat containing 17)
- Lrrtm2 (leucine rich repeat transmembrane neuronal 2)
- Neurl4 (neuralized E3 ubiquitin protein ligase 4)
- Nr1h4 (nuclear receptor subfamily 1, group H, member 4)
- Onecut1 (one cut domain, family member 1)
- Pctp (phosphatidylcholine transfer protein)
- Pebp1 (phosphatidylethanolamine binding protein 1)
- Pex2 (peroxisomal biogenesis factor 2)
- Pigg (phosphatidylinositol glycan anchor biosynthesis, class G)
- Pkhd1 (polycystic kidney and hepatic disease 1)
- Plcb4 (phospholipase C, beta 4)
- Pon3 (paraoxonase 3)
- Pou2af2 (POU domain, class 2, associating factor 2)
- Prmt7 (protein arginine N-methyltransferase 7)
- Rala (Ras like proto-oncogene A)
- Rbbp4 (retinoblastoma binding protein 4, chromatin remodeling factor)
- Rnf208 (ring finger protein 208)
- Rnf5 (ring finger protein 5)
- Shank1 (SH3 and multiple ankyrin repeat domains 1)
- Shh (sonic hedgehog signaling molecule)
- Shisal1 (shisa like 1)
- Sik3 (SIK family kinase 3)
- Slc10a1 (solute carrier family 10 (sodium/bile acid cotransporter family), member 1)
- Slc10a2 (solute carrier family 10, member 2)
- Slc15a5 (solute carrier family 15, member 5)
- Slc27a5 (solute carrier family 27 (fatty acid transporter), member 5)
- Soat2 (sterol O-acyltransferase 2)
- Sox17 (SRY (sex determining region Y)-box 17)
- Sox4 (SRY (sex determining region Y)-box 4)
- Sox7 (SRY (sex determining region Y)-box 7)
- Srrm1 (serine/arginine repetitive matrix 1)
- Stard10 (StAR related lipid transfer domain containing 10)
- Stard4 (StAR related lipid transfer domain containing 4)
- Sult1a1 (sulfotransferase family 1A, phenol-preferring, member 1)
- Tent4a (terminal nucleotidyltransferase 4A)
- Thbs1 (thrombospondin 1)
- Tmcc2 (transmembrane and coiled-coil domains 2)
- Tprg1 (transformation related protein 63 regulated 1)
- Trappc9 (trafficking protein particle complex 9)
- Vti1b (vesicle transport through interaction with t-SNAREs 1B)
- Wwox (WW domain-containing oxidoreductase)
- Zmynd11 (zinc finger, MYND domain containing 11)

Gene list: MP_ABNORMAL_GALLBLADDER_MORPHOLOGY
any structural anomaly of the organ which serves as a storage reservoir for bile
Exact source: MP:0005084
